Organism: Homo sapiens
Source: Enrichr library ARCHS4 TFs Coexp
Set type: genes whose expression correlates most with the named gene across public RNA-seq samples
Resource: http://amp.pharm.mssm.edu/archs4

Genes (299):
ABRAXAS1, AC018638.1, AC026369.1, AC110926.4, ACTL6B, ADGRB3, AGBL4, AL353898.1, ANGPT2, ANKRD46, ANKS1B, AP006285.1, AP006285.2, AP3B2, APC, ASB18, ASTN1, ASXL3, ATAT1, ATL1, ATP6V0A1, BEX1, BEX4, BEX5, BLCAP,
BMS1P10, BSCL2, C11orf87, C12orf76, C18orf32, CACNB4, CACNG8, CADM1, CADM2, CALM2, CCDC178, CD200, CDH18, CDH8, CDK20, CDK5R1, CDKL5, CELF3, CEP15, CEP170, CEP170P1, CH17-140K24.5, CNTN1, CNTN4, CPEB3,
CRMP1, CSMD3, CSRNP3, CTB-134H23.3, CTD-3105H18.16, CTNNA2, DAAM1, DDX25, DDX53, DGKB, DISP2, DPF1, DPYSL5, EFCAB12, EIF1B, ELAC1, ELAVL2, ELAVL4, EPHA7, FAM218A, FAM229B, FAUP2, FAXC, FER1L5, FEZ1,
FNBP1L, FPGT, FRG1HP, FRRS1L, FSIP1, FXYD6, GABARAPL2, GABRA3, GABRG2, GARIN1A, GDAP1, GDAP1L1, GET1, GGNBP1, GLIPR1L2, GNG2, GPR12, GRIA1, GRIA2, GRIA3, GRIA4, GRK7, GSG1, GSTA4, HCFC2,
HECTD2, HECW1, HSDL1, IFT88, INA, ISCA1, ITFG1, KAT6B, KATNAL1, KBTBD6, KCTD19, KIF21A, KIF3A, KLC1, KRABD5, KSR2, LCORL, LDHAL6CP, LHX6, LRFN5, LRP2BP, LRRC36, LRRC49, LRRC7, LSAMP,
MAGEH1, MAGEL2, MAGI2, MAP2, MAPK10, MAPRE2, MARCHF6, MEIS2, MGAT4C, MIA2, MISO1, MLLT11, MOAP1, MORN4, MPP2, MRFAP1L1, MRLN, MTMR7, MYT1L, NAP1L3, NAP1L5, NDUFA5, NGDN, NHLRC2, NICN1,
NOL4, NOVA1, NPAP1P2, NPHP1, NRCAM, NREP, NRXN3, NUDT11, NXPH1, NYAP2, ODR4, PAFAH1B3, PAIP2, PAK3, PARGP1, PCDHA9, PCDHB10, PCDHB15, PCDHB18P, PCLO, PCSK2, PDE3B, PIGP, PJA1, PJA2,
PKD1L2, PKIA, PLPPR4, PNMA2, POLB, POMK, PREPL, PRKXP1, PROKR2, PTPN5, PTPRN2, RAB2A, RAB3A, RAB3B, RAB3C, RALGPS1, REEP1, RFX3, RGPD5, RGS7, RIC8B, RIMKLB, RIPPLY2, RNF17, RP1-217P22.2,
RP1-27O5.3, RP11-108A14.2, RP11-17M15.2, RP11-231P20.2, RP11-493G17.4, RP11-526A4.1, RP11-687F6.4, RP11-822E23.6, RTN1, RTN3, RUFY2, SARAF, SCG2, SCG3, SCG5, SCGN, SCN2A, SCN3A, SCN3B, SCOC, SEPTIN7P9, SERINC1, SERINC3, SEZ6L, SGCZ,
SLC30A2, SLC4A10, SLITRK1, SMIM18, SNTG1, SOX4, SPOCK3, SRGAP3, SSBP2, ST8SIA2, STMN1, STOML1, STX12, STXBP1, SVOP, SYT11, SYT16, TAGLN3, TANGO6, TERF2IP, TET1P1, TM2D3, TMEM130, TMEM14A, TMEM196,
TMEM35A, TMOD2, TRAPPC11, TRAPPC6B, TRIM2, TRIM36, TRIM46, TSC22D1, TSPAN7, TSPYL1, TTC3, TUBA1A, TUBB2A, TUBB2B, TVP23C, TXNDC9, UCHL1, UNC80, USP11, VWC2L, WASF1, WDR17, WDR47, WSB1, YWHAQP5,
ZBTB8B, ZC2HC1A, ZCCHC12, ZCWPW2, ZNF112, ZNF226, ZNF248, ZNF287, ZNF292, ZNF382, ZNF454, ZNF460, ZNF501, ZNF502, ZNF583, ZNF675, ZNF699, ZNF737, ZNF791, ZNF792, ZNF891, ZNF91, ZNF969P, ZNRF2P2

Set: ZNF540 human tf ARCHS4 coexpression
